Factor XII deficiency
Homo sapiens, Enrichr library Jensen DISEASES

Set type: genes associated with a disease
Resource: http://diseases.jensenlab.org/

Genes (9):
F11 F12 F2 F3 F9 KLKB1 KNG1 PGAP1 PLG
